GO term: ABC-type glycine betaine transporter activity
Species: Pseudomonas aeruginosa PAO1
Database: Gene Ontology annotations
Description: Catalysis of the reaction: ATP + H2O + glycine betaine(out) = ADP + phosphate + glycine betaine(in).
Identifier: GO:0031459
Synonyms: ATP-dependent glycine betaine transporter activity; N-trimethylglycine-transporting ATPase activity
Parent terms: is a amino-acid betaine transmembrane transporter activity; is a ABC-type quaternary ammonium compound transporting activity
Aspect: molecular function
Evidence codes: IBA biological aspect of ancestor; IDA direct assay

Genes annotated directly (5):
- PA2761 (hypothetical protein): enables, IDA PMID:24097953
- PA2762 (hypothetical protein): enables, IDA PMID:24097953
- PA3891 (ABC transporter ATP-binding protein): enables, IDA PMID:17660277; IBA
- PA5376 (ABC transporter ATP-binding protein): enables, IDA PMID:19919675
- sdaB (L-serine dehydratase): enables, IDA PMID:24097953
